kappa-type opioid receptor binding
Homo sapiens, Gene Ontology annotations

Binding to a kappa-type opioid receptor.

Identifier: GO:0031851
Parent terms: is a opioid receptor binding
Aspect: molecular function
Evidence codes: IEA electronic annotation

Genes annotated directly (1):
- IL2 (interleukin 2): enables, IEA
